GO term: propanoyl-CoA C-acyltransferase activity
Species: Bos taurus
Database: Gene Ontology annotations
Description: Catalysis of the reaction: choloyl-CoA + propanoyl-CoA = 3alpha,7alpha,12alpha-trihydroxy-24-oxo-5beta-cholestan-26-oyl-CoA + CoA.
Identifier: GO:0033814
Parent terms: is a acyltransferase activity, transferring groups other than amino-acyl groups
Aspect: molecular function
Evidence codes: IEA electronic annotation; ISS sequence or structural similarity

Genes annotated directly (1):
- SCP2 (sterol carrier protein 2): enables, ISS; IEA
